Transcription factor: LIN28A (lin-28 RNA binding posttranscriptional regulator A)
Species: Homo sapiens
Database: ChEA3 tissue library, upper GI
Content: genes co-expressed with the factor in samples of this tissue

Co-expressed genes (300):
RP11-416H1.1, TPT1P1, TUBG1P, RAC1P1, RP11-136C24.3, RP1-97D16.1, ADAM18, GAPDHP2, GRM2, THSD7B, DCDC2B, LOXHD1, FOXI2, PPIAL4G, ACTN3, RP5-1107A17.2, RP11-814E24.1, NPM1P8, RPL7AP14, NPM1P46, NOTCH2P1, MROH7, EN2, FAM120C, CRYGD,
RP11-307P22.1, BTBD19, NKX2-1, CLYBL, RP11-90D4.4, BORCS7-ASMT, PRMT8, RP11-415K20.1, PNKDP1, HMGB3P20, UBALD2, NPM1P21, UNC93B6, AC073065.3, GUCY2F, RAB23, ZNF280C, ENPP7P8, RMND1, TIGIT, ZMYM3, GOLGA6L7, HOXB13, PGPEP1, POU3F1,
ZNF609, BCAT2, RPL22P11, FKBP1C, CYP2T1P, RP11-883G10.1, SCN1A, HOOK1, RP11-697N18.1, SNX27, UBA6, SORCS2, UBE3D, AC013267.1, MRPL48, STX2, ZNF226, HLA-V, SPATA2, CSMD3, WFDC8, DLGAP3, STX18, SLC27A1, AC013439.4,
AKIP1, SPATA33, NUPR1, POU6F2, POU2F1, PALS1, RASL10B, AP2A2, RSPO1, TXNRD3, RASL11A, SLC15A4, PRRT1, CCDC60, AL353662.1, KRABD1, STK31, FLRT2, B3GALNT2, MTND6P18, TMEM116, PUDP, CMC2, GLMP, FAM181B,
AC021106.1, KCNV1, FAM169BP, EMC8, WNT2B, TCF12, RP11-361M4.1, CLEC2D, LRRC69, MDC1, KRABD5, RPL23AP18, MARCHF5, RPL21P17, AC004386.4, RPS10P2, ZNF677, RP11-492D6.3, ST6GAL2, PNCK, TSGA10, ABHD15, TARM1, INKA2, EVA1C,
ZNF585B, NDUFB4P11, OR7E59P, NANOG, LILRA5, NOL11, SMIM20, CCDC144NL, PHYHIPL, PLPP4, KCNJ6, PRKAR2B, HSP90AB3P, MAML3, RGS14, RPS3AP44, AC073333.1, RNF181, PAPOLA, KCNE4, RP3-499B10.3, TNIP3, CA5A, UFC1, CD300E,
ACP6, DLAT, RNF170, SLC16A2, AANAT, PITPNM1, PYURF, SOX13, TMIE, MTA1, TDP1, SFXN3, NLRP11, FAM167A, CABP1, TCEAL1, KANK3, CCDC74A, SIM1, TNR, UQCC2, MYLK3, CMB9-22P13.1, IDH3G, ANKRD54,
MOCS3, CFAP68, OPRD1, SSBP4, FAAP24, EMID1, RP11-2I17.1, SERTAD4BP, NLRP8, SYDE1, FBXW10, SLC1A1, AMZ1, PZP2P, FAM9A, SPOPL, TXN, DAPK2, CNKSR3, AOC1, AC008565.1, TOMM20, RSBN1, RPL27AP5, PLEKHM3,
ADGRF2P, SKA3, EIF1AX, RP5-864K19.6, SRGAP2D, SLC24A4, HRC, PRR34, WEE2, GABRA2, RFX4, ATP6V0C, RP11-12A20.7, PPP5D1P, ZNF438, TMPRSS7, LYPLA1, ZCWPW2, TPGS2, CTNNA2, KLK2, CFAP54, ONECUT3, IER3IP1, RASA4B,
RPL26P19, NUDCD2, KPNA5, GALNT17, AP2S1, CRYBB2P1, ZNF549, CTCFL, MICAL1, CASP9, MORC2, ZNF503, ACYP2, TSEN2, TAF12, RP11-208P4.1, RP11-290L7.5, CA6, FASLG, PHLPP1, PDCD6IPP2, USP32P1, RP1-228H13.1, EIF5B, SEC61G,
CIBAR2, CD226, GABRB2, FAM221A, CTD-2194F4.2, GRM1, BCAS3, NOSTRIN, RCVRN, RORA, NLRP2, RPLP0P2, NXT2, PLXNA3, ACSL6, FBXO48, RP11-382D8.5, RNFT2, NLE1, SLC27A4, NDUFA5, LRG1, KCTD9, KCNJ14, LAGE3,
ATG12, HYKK, CTD-2192J16.22, INTS12, MASP1, UFSP2, SCAI, SEC14L4, SH2D7, GPR15LG, ATP6AP2, GRK3, NPM1P33, BAMBI, PWWP2B, SLC37A3, CFAP95, TEAD3, PRDM5, CA5BP1, NCAN, CACNG2, FAM9C, BPNT1, RP11-36C20.1
